# negative regulation of protein catabolic process (GO:0042177)

Organism: Homo sapiens
Source: miEAA, GO Annotations indirect mature

microRNAs (604):
hsa-let-7a-5p, hsa-let-7b-5p, hsa-let-7c-5p, hsa-let-7d-5p, hsa-let-7e-5p, hsa-let-7f-2-3p, hsa-let-7f-5p, hsa-let-7g-5p, hsa-let-7i-5p, hsa-miR-1-3p, hsa-miR-1-5p, hsa-miR-100-5p, hsa-miR-103a-3p, hsa-miR-106a-5p, hsa-miR-106b-5p, hsa-miR-107, hsa-miR-10a-5p, hsa-miR-10b-5p, hsa-miR-1180-3p, hsa-miR-1185-1-3p, hsa-miR-1185-2-3p, hsa-miR-1185-5p, hsa-miR-122-5p, hsa-miR-1227-3p, hsa-miR-1229-3p,
hsa-miR-1229-5p, hsa-miR-1233-5p, hsa-miR-124-3p, hsa-miR-124-5p, hsa-miR-1247-3p, hsa-miR-1252-3p, hsa-miR-1255a, hsa-miR-1255b-5p, hsa-miR-125a-5p, hsa-miR-125b-5p, hsa-miR-1266-3p, hsa-miR-1267, hsa-miR-1272, hsa-miR-1273h-5p, hsa-miR-1275, hsa-miR-1276, hsa-miR-128-3p, hsa-miR-1286, hsa-miR-1293, hsa-miR-1295b-3p, hsa-miR-1295b-5p, hsa-miR-1296-3p, hsa-miR-1297, hsa-miR-130b-3p, hsa-miR-132-3p,
hsa-miR-1323, hsa-miR-133a-3p, hsa-miR-133a-5p, hsa-miR-133b, hsa-miR-135a-5p, hsa-miR-137-3p, hsa-miR-140-5p, hsa-miR-141-3p, hsa-miR-144-5p, hsa-miR-145-5p, hsa-miR-1468-3p, hsa-miR-146a-5p, hsa-miR-146b-5p, hsa-miR-149-3p, hsa-miR-149-5p, hsa-miR-151a-3p, hsa-miR-155-3p, hsa-miR-155-5p, hsa-miR-15b-5p, hsa-miR-16-5p, hsa-miR-17-3p, hsa-miR-17-5p, hsa-miR-1827, hsa-miR-183-5p, hsa-miR-186-3p,
hsa-miR-186-5p, hsa-miR-187-3p, hsa-miR-18a-3p, hsa-miR-190a-3p, hsa-miR-191-5p, hsa-miR-1910-3p, hsa-miR-1911-3p, hsa-miR-1912-3p, hsa-miR-1914-3p, hsa-miR-1915-5p, hsa-miR-192-3p, hsa-miR-192-5p, hsa-miR-193b-3p, hsa-miR-194-3p, hsa-miR-196a-3p, hsa-miR-196a-5p, hsa-miR-197-5p, hsa-miR-1976, hsa-miR-199a-5p, hsa-miR-199b-5p, hsa-miR-19a-3p, hsa-miR-19a-5p, hsa-miR-19b-1-5p, hsa-miR-19b-2-5p, hsa-miR-19b-3p,
hsa-miR-200a-3p, hsa-miR-200a-5p, hsa-miR-200b-3p, hsa-miR-200b-5p, hsa-miR-200c-3p, hsa-miR-202-3p, hsa-miR-203b-3p, hsa-miR-2052, hsa-miR-206, hsa-miR-20a-5p, hsa-miR-20b-5p, hsa-miR-21-5p, hsa-miR-210-5p, hsa-miR-2110, hsa-miR-2115-5p, hsa-miR-2116-5p, hsa-miR-212-3p, hsa-miR-214-3p, hsa-miR-214-5p, hsa-miR-215-5p, hsa-miR-218-5p, hsa-miR-219a-5p, hsa-miR-219b-3p, hsa-miR-22-5p, hsa-miR-221-3p,
hsa-miR-222-3p, hsa-miR-2392, hsa-miR-23a-3p, hsa-miR-23b-3p, hsa-miR-24-3p, hsa-miR-2467-3p, hsa-miR-25-5p, hsa-miR-26a-5p, hsa-miR-26b-5p, hsa-miR-27a-3p, hsa-miR-27a-5p, hsa-miR-27b-3p, hsa-miR-28-5p, hsa-miR-2861, hsa-miR-296-5p, hsa-miR-297, hsa-miR-29a-3p, hsa-miR-29b-3p, hsa-miR-29c-3p, hsa-miR-301b-3p, hsa-miR-302a-3p, hsa-miR-302b-3p, hsa-miR-302c-3p, hsa-miR-302d-3p, hsa-miR-302e,
hsa-miR-302f, hsa-miR-3065-5p, hsa-miR-3074-3p, hsa-miR-30a-3p, hsa-miR-30a-5p, hsa-miR-30b-3p, hsa-miR-30b-5p, hsa-miR-30c-1-3p, hsa-miR-30c-2-3p, hsa-miR-30c-5p, hsa-miR-30d-3p, hsa-miR-30d-5p, hsa-miR-30e-3p, hsa-miR-30e-5p, hsa-miR-31-5p, hsa-miR-3120-3p, hsa-miR-3120-5p, hsa-miR-3122, hsa-miR-3123, hsa-miR-3124-3p, hsa-miR-3125, hsa-miR-3127-3p, hsa-miR-3130-5p, hsa-miR-3132, hsa-miR-3144-5p,
hsa-miR-3148, hsa-miR-3149, hsa-miR-3151-5p, hsa-miR-3153, hsa-miR-3154, hsa-miR-3160-3p, hsa-miR-3160-5p, hsa-miR-3163, hsa-miR-3165, hsa-miR-3170, hsa-miR-3175, hsa-miR-3176, hsa-miR-3178, hsa-miR-3184-5p, hsa-miR-3190-5p, hsa-miR-3191-3p, hsa-miR-3191-5p, hsa-miR-3194-3p, hsa-miR-32-5p, hsa-miR-320a-3p, hsa-miR-323a-5p, hsa-miR-324-3p, hsa-miR-324-5p, hsa-miR-326, hsa-miR-328-3p,
hsa-miR-329-3p, hsa-miR-330-5p, hsa-miR-331-3p, hsa-miR-331-5p, hsa-miR-335-5p, hsa-miR-338-3p, hsa-miR-340-5p, hsa-miR-342-3p, hsa-miR-342-5p, hsa-miR-345-5p, hsa-miR-34a-5p, hsa-miR-34c-5p, hsa-miR-3529-3p, hsa-miR-3529-5p, hsa-miR-3605-5p, hsa-miR-3609, hsa-miR-361-5p, hsa-miR-3612, hsa-miR-3616-3p, hsa-miR-3619-5p, hsa-miR-362-3p, hsa-miR-3622b-5p, hsa-miR-363-5p, hsa-miR-3650, hsa-miR-3652,
hsa-miR-3659, hsa-miR-3662, hsa-miR-3667-3p, hsa-miR-3671, hsa-miR-3679-5p, hsa-miR-3682-5p, hsa-miR-3689a-3p, hsa-miR-3689a-5p, hsa-miR-3689b-3p, hsa-miR-3689b-5p, hsa-miR-3689c, hsa-miR-3689e, hsa-miR-3689f, hsa-miR-371a-5p, hsa-miR-371b-3p, hsa-miR-372-3p, hsa-miR-373-3p, hsa-miR-374c-3p, hsa-miR-375-3p, hsa-miR-376a-3p, hsa-miR-376b-3p, hsa-miR-378a-3p, hsa-miR-379-3p, hsa-miR-379-5p, hsa-miR-380-3p,
hsa-miR-383-3p, hsa-miR-3907, hsa-miR-3913-5p, hsa-miR-3916, hsa-miR-3919, hsa-miR-3922-3p, hsa-miR-3924, hsa-miR-3927-3p, hsa-miR-3937, hsa-miR-3944-5p, hsa-miR-3977, hsa-miR-3978, hsa-miR-411-3p, hsa-miR-411-5p, hsa-miR-412-3p, hsa-miR-423-3p, hsa-miR-423-5p, hsa-miR-4257, hsa-miR-4260, hsa-miR-4261, hsa-miR-4267, hsa-miR-4271, hsa-miR-4282, hsa-miR-4283, hsa-miR-4284,
hsa-miR-4285, hsa-miR-4286, hsa-miR-4302, hsa-miR-432-5p, hsa-miR-4320, hsa-miR-433-3p, hsa-miR-4423-5p, hsa-miR-4430, hsa-miR-4433a-3p, hsa-miR-4436b-3p, hsa-miR-4445-5p, hsa-miR-4447, hsa-miR-4451, hsa-miR-4455, hsa-miR-4458, hsa-miR-4465, hsa-miR-4466, hsa-miR-4470, hsa-miR-4472, hsa-miR-4482-5p, hsa-miR-4483, hsa-miR-4486, hsa-miR-4493, hsa-miR-4495, hsa-miR-449a,
hsa-miR-449b-5p, hsa-miR-4500, hsa-miR-4505, hsa-miR-4506, hsa-miR-4508, hsa-miR-450a-1-3p, hsa-miR-450a-2-3p, hsa-miR-4514, hsa-miR-451b, hsa-miR-452-3p, hsa-miR-4524b-3p, hsa-miR-4525, hsa-miR-4632-3p, hsa-miR-4632-5p, hsa-miR-4643, hsa-miR-4645-5p, hsa-miR-4649-3p, hsa-miR-4650-3p, hsa-miR-4651, hsa-miR-4652-5p, hsa-miR-4661-3p, hsa-miR-4664-5p, hsa-miR-4665-5p, hsa-miR-4667-3p, hsa-miR-4667-5p,
hsa-miR-4668-5p, hsa-miR-4673, hsa-miR-4677-5p, hsa-miR-4678, hsa-miR-4679, hsa-miR-4680-5p, hsa-miR-4688, hsa-miR-4691-5p, hsa-miR-4692, hsa-miR-4698, hsa-miR-4700-5p, hsa-miR-4704-3p, hsa-miR-4709-3p, hsa-miR-4712-5p, hsa-miR-4713-5p, hsa-miR-4716-3p, hsa-miR-4722-3p, hsa-miR-4723-5p, hsa-miR-4725-3p, hsa-miR-4726-3p, hsa-miR-4728-5p, hsa-miR-4731-5p, hsa-miR-4733-5p, hsa-miR-4738-3p, hsa-miR-4738-5p,
hsa-miR-4746-3p, hsa-miR-4747-5p, hsa-miR-4749-3p, hsa-miR-4753-5p, hsa-miR-4755-3p, hsa-miR-4761-5p, hsa-miR-4768-3p, hsa-miR-4781-5p, hsa-miR-4782-3p, hsa-miR-4786-5p, hsa-miR-4789-3p, hsa-miR-4789-5p, hsa-miR-4795-3p, hsa-miR-483-3p, hsa-miR-484, hsa-miR-485-5p, hsa-miR-486-3p, hsa-miR-491-5p, hsa-miR-494-3p, hsa-miR-499a-3p, hsa-miR-499b-3p, hsa-miR-5010-5p, hsa-miR-502-5p, hsa-miR-503-3p, hsa-miR-503-5p,
hsa-miR-508-3p, hsa-miR-5089-5p, hsa-miR-5090, hsa-miR-512-3p, hsa-miR-514a-3p, hsa-miR-514b-3p, hsa-miR-516a-3p, hsa-miR-516b-3p, hsa-miR-5187-5p, hsa-miR-518c-5p, hsa-miR-5194, hsa-miR-5196-5p, hsa-miR-519d-3p, hsa-miR-520a-3p, hsa-miR-520b-3p, hsa-miR-520c-3p, hsa-miR-520d-3p, hsa-miR-520e-3p, hsa-miR-520g-3p, hsa-miR-520h, hsa-miR-526b-3p, hsa-miR-541-3p, hsa-miR-542-3p, hsa-miR-542-5p, hsa-miR-543,
hsa-miR-544a, hsa-miR-544b, hsa-miR-545-3p, hsa-miR-548ac, hsa-miR-548ae-3p, hsa-miR-548ah-3p, hsa-miR-548ah-5p, hsa-miR-548aj-3p, hsa-miR-548aj-5p, hsa-miR-548am-3p, hsa-miR-548aq-3p, hsa-miR-548as-3p, hsa-miR-548au-3p, hsa-miR-548aw, hsa-miR-548az-5p, hsa-miR-548bb-3p, hsa-miR-548d-3p, hsa-miR-548f-5p, hsa-miR-548g-5p, hsa-miR-548h-3p, hsa-miR-548j-3p, hsa-miR-548n, hsa-miR-548o-3p, hsa-miR-548p, hsa-miR-548q,
hsa-miR-548t-5p, hsa-miR-548x-3p, hsa-miR-548x-5p, hsa-miR-548z, hsa-miR-550b-2-5p, hsa-miR-5572, hsa-miR-5579-5p, hsa-miR-5580-3p, hsa-miR-5589-5p, hsa-miR-567, hsa-miR-5681a, hsa-miR-5691, hsa-miR-5693, hsa-miR-5698, hsa-miR-574-3p, hsa-miR-578, hsa-miR-5787, hsa-miR-593-3p, hsa-miR-605-3p, hsa-miR-6077, hsa-miR-6078, hsa-miR-608, hsa-miR-6083, hsa-miR-6085, hsa-miR-6126,
hsa-miR-613, hsa-miR-615-3p, hsa-miR-6165, hsa-miR-619-5p, hsa-miR-625-5p, hsa-miR-629-3p, hsa-miR-633, hsa-miR-637, hsa-miR-643, hsa-miR-6499-3p, hsa-miR-6499-5p, hsa-miR-650, hsa-miR-6501-3p, hsa-miR-6501-5p, hsa-miR-6506-5p, hsa-miR-6507-3p, hsa-miR-651-5p, hsa-miR-6511a-5p, hsa-miR-6513-5p, hsa-miR-6514-3p, hsa-miR-654-5p, hsa-miR-658, hsa-miR-660-3p, hsa-miR-661, hsa-miR-6721-5p,
hsa-miR-6727-3p, hsa-miR-6731-5p, hsa-miR-6732-5p, hsa-miR-6733-5p, hsa-miR-6734-3p, hsa-miR-6734-5p, hsa-miR-6735-5p, hsa-miR-6737-5p, hsa-miR-6738-5p, hsa-miR-6739-5p, hsa-miR-6742-5p, hsa-miR-6743-5p, hsa-miR-6745, hsa-miR-6747-3p, hsa-miR-6747-5p, hsa-miR-6748-5p, hsa-miR-6749-3p, hsa-miR-675-3p, hsa-miR-675-5p, hsa-miR-6752-5p, hsa-miR-6753-5p, hsa-miR-6755-5p, hsa-miR-6756-3p, hsa-miR-6756-5p, hsa-miR-6758-3p,
hsa-miR-6764-3p, hsa-miR-6766-3p, hsa-miR-6766-5p, hsa-miR-6768-3p, hsa-miR-6769a-5p, hsa-miR-6769b-5p, hsa-miR-6771-3p, hsa-miR-6775-5p, hsa-miR-6778-3p, hsa-miR-6779-5p, hsa-miR-6780a-5p, hsa-miR-6780b-5p, hsa-miR-6782-5p, hsa-miR-6783-5p, hsa-miR-6785-5p, hsa-miR-6788-5p, hsa-miR-6791-3p, hsa-miR-6792-3p, hsa-miR-6794-5p, hsa-miR-6796-5p, hsa-miR-6799-5p, hsa-miR-6800-5p, hsa-miR-6803-3p, hsa-miR-6805-3p, hsa-miR-6808-5p,
hsa-miR-6810-5p, hsa-miR-6811-3p, hsa-miR-6812-5p, hsa-miR-6813-5p, hsa-miR-6815-5p, hsa-miR-6819-5p, hsa-miR-6824-3p, hsa-miR-6829-3p, hsa-miR-6830-3p, hsa-miR-6831-5p, hsa-miR-6832-3p, hsa-miR-6832-5p, hsa-miR-6836-3p, hsa-miR-6841-3p, hsa-miR-6842-5p, hsa-miR-6847-3p, hsa-miR-6847-5p, hsa-miR-6850-3p, hsa-miR-6855-5p, hsa-miR-6859-5p, hsa-miR-6865-5p, hsa-miR-6867-3p, hsa-miR-6867-5p, hsa-miR-6868-3p, hsa-miR-6870-3p,
hsa-miR-6870-5p, hsa-miR-6871-5p, hsa-miR-6873-3p, hsa-miR-6878-5p, hsa-miR-6879-5p, hsa-miR-6883-5p, hsa-miR-6884-5p, hsa-miR-6887-3p, hsa-miR-6890-5p, hsa-miR-6893-5p, hsa-miR-7-1-3p, hsa-miR-7-2-3p, hsa-miR-7-5p, hsa-miR-7106-5p, hsa-miR-7110-5p, hsa-miR-7111-5p, hsa-miR-7112-5p, hsa-miR-7151-3p, hsa-miR-7155-5p, hsa-miR-7160-5p, hsa-miR-7162-3p, hsa-miR-7162-5p, hsa-miR-744-3p, hsa-miR-744-5p, hsa-miR-7515,
hsa-miR-761, hsa-miR-764, hsa-miR-766-3p, hsa-miR-769-3p, hsa-miR-770-5p, hsa-miR-7843-5p, hsa-miR-7977, hsa-miR-8063, hsa-miR-8065, hsa-miR-8069, hsa-miR-8085, hsa-miR-8089, hsa-miR-8485, hsa-miR-873-5p, hsa-miR-874-3p, hsa-miR-875-5p, hsa-miR-876-3p, hsa-miR-887-3p, hsa-miR-887-5p, hsa-miR-888-5p, hsa-miR-9-5p, hsa-miR-92a-3p, hsa-miR-92b-3p, hsa-miR-93-5p, hsa-miR-940,
hsa-miR-942-5p, hsa-miR-943, hsa-miR-9500, hsa-miR-98-5p
